conduct
Homo sapiens, Harmonizome dataset GeneRIF Biological Term Annotations

Set type: biological term
Association: gene-biological term associations from literature-supported statements describing functions of genes
Measurement: association by literature curation

Genes (22):
HTR1B, ROBO2, RHCG, CYP2A6, RHAG, PARP1, SLC6A4, GABRA2, DRD2, COMT, CAMK2A, ITGB1, POLL, ITGA8, ALDH2, SLC6A3, MAOA, ADAM10, RHBG, OXTR, PNP, TPI1
